# ZNF124 (zinc finger protein 124)

Organism: Homo sapiens
Source: ChEA3 tissue library, urinary
Content: genes co-expressed with the factor in samples of this tissue

Co-expressed genes (300):
INTU, EFCAB3, PRDM5, KLHL24, FAM228B, ZNF480, ZDHHC15, ZNF471, EFCAB6, LCLAT1, APLF, ADAM32, ZNF611, FBXO15, TBCK, CHMP1B2P, ZNF441, POU5F2, CCDC169, TEX9, CCDC30, MTRFR, ERVW-1, SPTLC3, EFHC1,
TIGD1, ZNF280D, AP002962.1, DDHD1, SLC22A25, FRK, TPRXL, CFAP69, ALG11, CARF, ZNF141, CTD-2554C21.2, PUS7L, ANKAR, RP11-47I22.4, USP33, ZNF493, SCART1, SDCCAG8, ZNF564, RP11-453N18.1, ATP9B, IGFL4, NOPCHAP1, FNTA,
ZBTB37, SPATA17, B4GALNT2, STK3, ZSCAN30, FER, AMN1, CCDC125, ZNF717, DNAI4, ST8SIA1, CAPS2, MYLK3, TPH2, FSIP2, RP1-76C18.1, ANKRD20A19P, LCN15, RP11-124L9.2, ALPK1, KYNU, IQCF3, ZNF429, FGF13, TECRL,
UNC80, RP11-749H20.3, SLFN12L, SZT2, PRDM7, C12orf60, GADL1, NXNL2, ELF2, STK33, ZNF562, PGBD2, ZNF571, CCDC144A, PATE4, RP11-484L7.2, CYP46A1, CYB5R4, ZNF555, KIAA1328, GSTO2, UGGT2, EPPIN, SFT2D2, ZNF37A,
PIK3C3, ZNF670-ZNF695, CCDC90B, NEGR1, TRAPPC3L, ZNF780A, KCNV1, C4BPB, CCDC122, KRABD5, AKR1B15, KPNA5, DNAJC10, AC008072.1, MAN1A2, RPAP2, RP11-455G16.1, POFUT3, RDH16, SRD5A1, AL023806.1, SHISA9, ZC3H11D, LINS1, ZNF470,
MBD5, KANSL1L, NAALADL2, ASTN2, ICE2, TMC2, TRNT1, ABCC9, EVI5, ACVR2A, ARHGAP15, POC1B, QTMAN, RP11-9J18.1, ZFP14, BAZ2B, ZNF519, PPIP5K2, SHC4, ZNF736, HLA-DQA1, ZNF623, SPATA6L, EFCAB5, CLASP2,
RP11-646I6.3, METTL8, RNASEL, ZNF44, BCAS3, ICA1L, SPAG16, ZNF37BP, SWT1, ADAMTSL3, STK31, FAM241A, RP11-1023L17.1, CSTPP1, ARHGEF9, PRELID2, CHRM5, ZNF426, RP5-1063M23.3, AC073333.1, POTEC, ODF2L, GDAP2, CCDC83, CCSER1,
FAM47E, ASH1L, TTC7B, CYB5R5, CCDC91, ZNF333, AC009060.1, ZNF292, WFDC11, VNN3P, ZNF708, ZNF660, KIAA2012, TCAF2, WDPCP, VPS8, REL, MGA, FBXW7, ZNF585A, KLRD1, ZNF200, FAM227B, RP11-536C10.3, RUFY2,
GALR1, DYNAP, SUCLG2P4, SPATA6, FBXL4, ANGEL2, ARHGAP28, CENPC, METTL25, OLA1P3, ADGB, GCSAML, CFLAR, CTD-2311M21.2, GVQW1, FPGT-TNNI3K, SULT1C5P, SPATA7, ATAD2B, MIPOL1, EFCAB13, MTHFD2L, MCPH1, APOL4, TET2,
RP11-203I2.2, TMEM212, CCDC7, ZNF788P, NEDD4, GPR137C, CMSS1, PPP5D1P, SULT1B1, MAB21L3, ZNF91, RPL3L, PLEKHM3, HTN3, FGGY, INO80C, ALG9, RSPRY1, PFN1P2, ARMC3, NOTCH2NLA, ZNF81, WHAMMP3, AL136097.1, CLN5,
CECR7, NFX1, WTIP, RP11-308D16.2, HLA-L, TOGARAM1, RABGAP1L, LINC00680, VPS13B, C12orf76, HTRA4, LSAMP, ZNF808, TTC34, DELEC1, FAM135B, GYPE, CSMD3, TPM3P9, EML6, RASEF, ZNF430, ACSF3, TFPI, UTS2B,
RPS4XP5, NOX5, DLEU1, RP11-15J10.8, ABCA9, ZNF43, GTF2IP7, ASB3, RP11-705C15.2, POGLUT1, DISC1, FABP2, AC000367.1, OMA1, CATSPERB, TVP23A, HTN1, CSPG4P12, PCDHA4, NPAP1, C8orf34, LINC02898, ARHGAP12, ZNF100, CTCFL
